Organism: Homo sapiens
Source: Harmonizome dataset CTD Gene-Chemical Interactions
Set type: chemical
Association: gene-chemical associations by manual literature curation
Measurement: association by literature curation

Genes (8):
- CLOCK (clock circadian regulator)
- CYP4A11 (cytochrome P450 family 4 subfamily A member 11)
- UGT2B7 (UDP glucuronosyltransferase family 2 member B7)
- UGT1A4 (UDP glucuronosyltransferase family 1 member A4)
- NFATC4 (nuclear factor of activated T cells 4)
- UGT1A1 (UDP glucuronosyltransferase family 1 member A1)
- CYP4Z1 (cytochrome P450 family 4 subfamily Z member 1)
- POMC (proopiomelanocortin)

Gene set: 20-hydroxy-5,8,11,14-eicosatetraenoic acid
Link: http://ctdbase.org/detail.go?type=chem&acc=C055987
